Organism: Aspergillus nidulans FGSC A4
Source: Gene Ontology annotations
Aspect: molecular function
Evidence codes: IBA biological aspect of ancestor; IEA electronic annotation

Genes annotated directly (3):
- ANIA_03665 (sulfate transporter family protein): enables, IEA
- ANIA_05720 (PQ loop repeat-containing G-protein coupled receptor gprJ): enables, IBA; IEA
- ANIA_10166 (PQ-loop repeat-containing protein): enables, IEA

Genes annotated directly: enables, IBA (9):
ANIA_01766, ANIA_05198, ANIA_03888, ANIA_04941, ANIA_09165, ANIA_08340, ANIA_02531, ANIA_07766, ANIA_00201

Further genes annotated to more specific terms (2):
ANIA_04477, ANIA_10338

GO term: basic amino acid transmembrane transporter activity
Enables the transfer of basic amino acids from one side of a membrane to the other. Basic amino acids have side chains with a positive charge at pH 7.3.
Identifier: GO:0015174
Synonyms: basic amino acid permease activity
Parent terms: is a amino acid transmembrane transporter activity
Child terms with annotated genes: L-histidine transmembrane transporter activity (2); L-lysine transmembrane transporter activity (3); L-arginine transmembrane transporter activity (3)
